Set: GTPase regulator activity
Species: Homo sapiens
Database: Harmonizome dataset GO Molecular Function Annotations 2023
Description: Modulates the rate of GTP hydrolysis by a GTPase. (Gene Ontology, GO_0030695)
Link: http://amigo.geneontology.org/amigo/term/GO:0030695
Set type: molecular function
Association: gene-molecular function associations from curated gene annotations
Measurement: association by literature curation

Genes (425):
SGSM2, ARHGAP8, ELMOD1, GPSM2, ARHGAP32, NELL1, NGEF, STXBP5, NCKAP1L, ARHGEF11, WAS, RAB3IL1, FGD5, RGS7, DOCK4, PDE6D, TBC1D5, VAV2, WNT11, RAPGEF1, LAMTOR1, HERC2, RCC1, SBF2, DNM1L,
SIPA1L1, RHOD, THY1, DOCK11, ARHGAP23, C9orf72, ARL2BP, RGS11, RGPD4, SGSM3, TNK2, DOCK8, ARHGAP42, ARHGEF5, EPS8L2, AGAP1, TBC1D4, TBC1D3B, TBC1D8B, RAB3GAP1, RGS16, EEF1B2, GDI1, IQGAP2, RANBP1,
ARHGAP11A, RASGRP1, ARHGEF28, RASGRP4, RGS12, ECT2, ADAP2, GNA13, ETFA, ARHGAP40, RGS3, RALBP1, CCDC88C, PREX1, TBC1D15, ARHGEF16, RACGAP1, TBC1D3H, TBC1D1, RGS8, STARD8, RABGEF1, ALDH1A1, WDR41, PTGIR,
RGS10, FLCN, RGL2, SIPA1L3, AGAP7P, TSC2, EVI5L, SWAP70, VPS9D1, TBC1D9, TBC1D12, IPO7, ARHGAP30, ARHGAP31, DENND4B, MYO9A, DENND6B, FGD1, ARHGAP45, ARHGEF25, ELMOD2, TBC1D13, RHOU, CHN2, SBF1,
SLIT2, RASGRP2, EIF2B3, RASGEF1B, BMP1, GAPVD1, GMIP, RASGRF2, LLGL2, RGPD3, GARNL3, SH3BP5, TNFRSF25, SLC38A9, TBC1D3F, UNC45A, ARHGAP28, TBC1D17, GNAQ, RGS9, TBC1D10C, VAV1, DENND2B, ITGB1BP1, TBC1D2B,
ARHGEF4, ARHGAP26, ASAP1, ARHGAP35, CYTH2, RIC8A, ARHGEF3, EIF2B4, TBC1D3C, PLEKHG4, BNIP2, GIT1, BCR, RAP1GDS1, EIF2B1, TBC1D20, PREB, DENND3, AGAP3, DENND5B, OBSCN, DENND2A, TRIO, GRTP1, CDC42SE1,
LOC102723859, ARHGAP24, ARHGEF40, ARHGAP39, TBC1D30, DENND2C, DOCK5, RHOH, ARRB1, TBC1D10B, SEC23B, PLEKHG6, RGS20, IQSEC2, ASAP2, PREX2, TAGAP, ALS2, GIT2, TBC1D14, MON1A, RGS6, TBC1D21, TBC1D22B, ARHGAP25,
OCRL, RCC1L, EEF1D, TBCK, RALGAPB, ARHGAP20, NUCB2, FRMD7, ARAP3, MYCBP2, THG1L, ARF4, DENND1A, SPATA13, TBCD, RASGRP3, DENND10, ALS2CL, DEPDC5, RGPD1, ARHGAP27, EIF2B5, RABGAP1L, CYTH3, FGD6,
SEC23A, STXBP5L, DOCK9, ARHGEF10L, EPS8L1, KIAA1755, SMCR8, RGS5, CPEB2, TBC1D16, ARHGEF38, HPS4, ARHGAP6, SOS1, GCGR, AGAP5, RHOF, ARHGAP22, ARHGEF15, NPRL3, ARHGEF9, ARHGEF6, STARD13, ARHGAP29, RASA4,
DENND10P1, RIC1, DOCK7, RALGPS1, ACAP2, ARHGEF10, RASGEF1C, SYDE1, IPO5, GPSM1, KRIT1, DYNLL1, RAPGEF5, RAPGEFL1, PLEKHG3, DOCK10, RALGDS, ARHGEF12, LAMTOR5, HACD3, RP2, ARHGAP44, MTSS2, DEFA6, PLEKHG4B,
ARHGAP1, AGAP9, RAB3IP, RGL4, RASA1, FNIP1, ARHGEF7, DIS3, RASGEF1A, DOCK3, ARHGAP18, PSD, EGF, AGAP2, TIAM1, CDC42EP2, BRD8, FAM13A, TBC1D7, ELMO1, SH3BP4, RGP1, RIMS1, AGAP11, CCDC88A,
ARHGAP11B, FARP2, SIRPA, HPS1, MRAP, RIC8B, TBC1D10A, RGS1, ELMOD3, SOS2, ARFGAP2, ARHGAP19, DENND4C, ARHGEF17, RGL3, RAP1GAP, RANGAP1, TIAM2, ARHGAP9, CYTH4, DENND4A, ARHGAP15, DOCK2, RAPGEF4, PLCB1,
IQGAP3, CHN1, RABGAP1, LAMTOR2, ARFGAP3, RGS14, LRRK2, CCZ1, USP6NL, RTKN, SERGEF, RANGRF, MCF2L2, PLEKHG1, AGAP4, SIPA1, RABIF, MCF2L, RGPD8, ARHGEF18, RAPGEF3, RALGAPA1, FGD4, DENND1B, SLC6A2,
ANKRD27, LLGL1, SH3BP5L, DENND5A, RGS2, RCBTB2, IQGAP1, TBXA2R, LAMTOR4, ARHGAP5, DOCK6, P2RY12, ARHGAP4, FGD3, ARHGAP17, ITSN1, GBF1, RANBP3L, PGAM5, DOCK1, ARHGAP21, WASL, RASGRF1, TBC1D9B, RINL,
NPRL2, RANBP2, DENND1C, SYDE2, DENND6A, ARAP2, DENND2D, TBC1D8, ARHGAP33, TBC1D22A, ARHGEF2, ARHGEF19, EPS8L3, AKAP13, VAV3, RANBP3, PLEKHG2, PLXNB1, RIN2, ERRFI1, ABR, ADRB1, ARHGEF37, CYTH1, GPS1,
EIF5, DNMBP, SGSM1, KNDC1, TBC1D26, RUNDC3A, TBC1D3K, RAP1A, RIN1, EVI5, SRGAP1, RGL1, LAMTOR3, FARP1, ARHGEF1, EIF2B2, OPHN1, RGPD5, RAPGEF2, JUN, ARFGEF1, ADAP1, HTR2B, SIPA1L2, TBC1D2,
RNF167, RAB3GAP2, RAP1GAP2, SRGAP3, PLCE1, TBC1D25, FAM13B, GPS2, RALGPS2, ARAP1, ADGRB3, ASAP3, LARS1, RALGAPA2, SH3BP1, ARFGEF2, GNB5, NF1, KALRN, RAPGEF6, MYO9B, RIN3, MCF2, AGAP6, NUCB1
